Organism: Rattus norvegicus
Source: Rat Genome Database disease ontology annotations
Evidence codes: ISO sequence orthology

Genes annotated directly (1):
- Stag3 (STAG3 cohesin complex component): ISO from OMIM; ISO from ClinVar PMID:25741868

Disease: primary ovarian insufficiency 8
A primary ovarian insufficiency that has material basis in homozygous mutation in the STAG3 gene on chromosome 7q22.
Identifier: DOID:0080865
Synonyms: POF8; premature ovarian failure 8; primary ovarian failure 8
Parent terms: is a autosomal recessive disease; is a primary ovarian insufficiency
